spinal nerve root
Danio rerio, Alliance of Genome Resources curated wild-type expression

The multi-tissue structure that is the beginning of the spinal nerve leaving the spinal cord.

Identifier: ZFA:0005578
Parent terms: is a anatomical entity; is a multi-tissue structure; part of spinal cord
Child terms with annotated genes: dorsal root (1); ventral root (6)
Aspect: zebrafish anatomy

Genes expressed here (1):
- wif1 (wnt inhibitory factor 1): (Larval:Protruding-mouth, RNA in situ) PMID:30943395

Further genes annotated to more specific terms (5):
- xgb (x globin)
- nkx2.2a (NK2 homeobox 2a)
- prdm12b (PR domain containing 12b)
- alcama (activated leukocyte cell adhesion molecule a)
- mbpa (myelin basic protein a)
